positive regulation of lysosomal membrane permeability (GO:0097214)
Rattus norvegicus, miEAA, GO Annotations indirect mature

microRNAs (1):
rno-miR-17-5p
